microRNA set: cellular response to leptin stimulus (GO:0044320)
Species: Mus musculus
Database: miEAA, GO Annotations indirect mature

microRNAs (50):
mmu-miR-17-5p, mmu-miR-486a-5p, mmu-miR-15a-5p, mmu-miR-125b-5p, mmu-miR-144-3p, mmu-miR-344e-3p, mmu-miR-26a-5p, mmu-miR-568, mmu-miR-19a-3p, mmu-miR-216a-5p, mmu-miR-369-3p, mmu-miR-466f-5p, mmu-miR-214-3p, mmu-miR-466j, mmu-miR-410-3p, mmu-miR-687, mmu-miR-217-5p, mmu-miR-335-3p, mmu-miR-223-3p, mmu-miR-181a-5p, mmu-miR-152-3p, mmu-miR-93-5p, mmu-miR-466q, mmu-miR-106a-5p, mmu-miR-26b-5p,
mmu-miR-124-3p, mmu-miR-301b-3p, mmu-miR-466m-5p, mmu-miR-696, mmu-miR-20a-5p, mmu-miR-125a-5p, mmu-let-7b-5p, mmu-miR-494-3p, mmu-miR-23a-5p, mmu-miR-21a-5p, mmu-miR-499-5p, mmu-miR-148a-3p, mmu-miR-669m-5p, mmu-miR-374b-5p, mmu-miR-19b-3p, mmu-miR-466h-5p, mmu-miR-3473a, mmu-miR-365-3p, mmu-miR-301a-3p, mmu-miR-344d-3p, mmu-miR-106b-5p, mmu-miR-376b-3p, mmu-miR-18a-5p, mmu-miR-503-5p, mmu-miR-205-5p
